Organism: Mus musculus
Source: miEAA, miRWalk GO mature

microRNAs (1):
mmu-miR-181a-5p

microRNA set: GO0001539 ciliary or flagellar motility
